Organism: Homo sapiens
Source: Harmonizome dataset GO Biological Process Annotations 2023
Set type: biological process
Association: gene-biological process associations from curated gene annotations
Measurement: association by literature curation

Genes (42):
ALOX15, ARF6, BAIAP2, BAIAP2L1, BAIAP2L2, BIN1, C15orf62, CARMIL1, CARMIL2, CCL11, CCL21, CCL24, CCL26, CCR7, CDC42EP1, CDC42EP2, CDC42EP3, CDC42EP4, CDC42EP5, CRACD, CSF3, CTTN, EVL, FCHSD1, FCHSD2,
FER, HCK, LMOD1, LMOD2, NCK1, NCK2, NCKAP1, NCKAP1L, PFN1, PFN2, PRKCE, PTK2B, PYCARD, SNX9, TENM1, VASP, WASHC2C

Gene list: positive regulation of actin filament polymerization
Any process that activates or increases the frequency, rate or extent of actin polymerization. (Gene Ontology, GO_0030838)
Link: http://amigo.geneontology.org/amigo/term/GO_0030838
